Organism: Homo sapiens
Source: Enrichr library Virus-Host PPI P-HIPSTer 2020
Set type: human proteins that interact, or are predicted to interact, with a virus or viral protein
Resource: http://phipster.org/

Genes (37):
GRB2, TAP2, PAICS, YWHAH, ATM, PSMC3, ANK2, YWHAQ, PSMC4, YWHAB, TERF1, YWHAZ, YWHAG, ATAD3A, PPP1R12B, CD55, PSMC1, SRC, ANKRD19P, YWHAE, TERF2, UBC, BRCA1, CXADR, ANK3,
STAT3, PSMD4, STAT1, ASB3, TK1, ASB5, ANK1, VCP, NOTCH4, PSMC2, PSMC6, SFN

Gene list: Echovirus E24 2C
